Panel: Maturity-onset Diabetes of the Young
Organism: Homo sapiens
Source: PanelApp Australia gene panels (green: diagnostic grade; amber: borderline; red: low evidence)
This panel contains genes that cause maturity-onset diabetes of the young (MODY). It was developed for use in the endocrine genetics clinic at Royal Melbourne Hospital.
Parent terms: is a Endocrine disorders

Genes on the panel (19):
- ABCC8 (ATP binding cassette subfamily C member 8): green, (monoallelic; Maturity-onset diabetes of the young, type 12, MIM# 621196) PMID:21989597 PMID:34014594
- APPL1 (adaptor protein, phosphotyrosine interacting with PH domain and leucine zipper 1): red, (monoallelic; {Maturity-onset diabetes of the young, type 14}, 616511) PMID:26073777 PMID:36208030
- BLK (BLK proto-oncogene, Src family tyrosine kinase): red, (monoallelic; Maturity-onset diabetes of the young, type 11 MIM#613375) PMID:19667185 PMID:23224494
- CEL (carboxyl ester lipase): green, (monoallelic; Maturity-onset diabetes of the young, type VIII, 609812) PMID:24062244 PMID:21784842
- GATA6 (GATA binding protein 6): red, (unknown) PMID:27185633
- GCK (glucokinase): green, (both monoallelic and biallelic (but biallelic mutations cause a more severe disease form); Diabetes mellitus, noninsulin-dependent, late onset, AD (MIM#125853); Diabetes mellitus, permanent neonatal 1, AR (MIM#606176)) PMID:19790256
- HNF1A (HNF1 homeobox A): green, (monoallelic; Maturity Onset Diabetes of the Young; MODY, type III, 600496{Diabetes mellitus, noninsulin-dependent, 2}, 125853{Diabetes mellitus, insulin-dependent}, 222100He) PMID:9097962 PMID:9112026
- HNF1B (HNF1 homeobox B): green, (monoallelic; Renal cysts and diabetes syndrome, 137920)
- HNF4A (hepatocyte nuclear factor 4 alpha): green, (monoallelic; Maturity Onset Diabetes of the Young; MODY, type I, 125850) PMID:31875549 PMID:24285859
- INS (insulin): green, (both monoallelic and biallelic; monogenic diabetes MONDO:0015967; Diabetes mellitus, insulin-dependent, 2, MIM# 125852) PMID:18162506 PMID:9884331
- KCNJ11 (potassium inwardly rectifying channel subfamily J member 11): green, (monoallelic; Hyperinsulinemic hypoglycemia, familial, 2, 601820Diabetes, permanent neonatal, 606176Diabetes mellitus, permanent neonatal, with neurologic features, 606176{Di)
- KLF11 (KLF transcription factor 11): red, (monoallelic; Maturity Onset Diabetes of the Young; Maturity-onset diabetes of the young, type VII, 610508) PMID:35108381
- NEUROD1 (neuronal differentiation 1): green, (both monoallelic and biallelic; Maturity Onset Diabetes of the Young; {Diabetes mellitus, noninsulin-dependent}, 125853) PMID:25477324 PMID:25684977
- PAX4 (paired box 4): red, (monoallelic; Maturity Onset Diabetes of the Young; Maturity-onset diabetes of the young, type IX, 612225) PMID:17426099 PMID:14561778
- PCBD1 (pterin-4 alpha-carbinolamine dehydratase 1): green, (biallelic; MODY) PMID:24848070 PMID:24204001
- PDX1 (pancreatic and duodenal homeobox 1): green, (biallelic; Pancreatic agenesis 1 - MIM#260370 (AR); MODY, type IV - MIM#606392(AD)) PMID:9326926 PMID:10545531
- RFX6 (regulatory factor X6): green, (both monoallelic and biallelic; Mitchell-Riley syndrome, MIM# 615710; monogenic diabetes MONDO:0015967) PMID:20148032 PMID:25048417
- SLC19A2 (solute carrier family 19 member 2): red, (unknown; maturity-onset diabetes of the young MONDO:0018911) PMID:27185633
- WFS1 (wolframin ER transmembrane glycoprotein): red, (unknown; maturity-onset diabetes of the young MONDO:0018911) PMID:27185633 PMID:30014265
